Organism: Homo sapiens
Source: miEAA, GO Annotations indirect mature

microRNAs (112):
hsa-miR-3913-5p, hsa-miR-21-5p, hsa-miR-6856-3p, hsa-miR-148b-3p, hsa-miR-4275, hsa-miR-5688, hsa-miR-5011-5p, hsa-miR-30b-3p, hsa-miR-3646, hsa-miR-1252-3p, hsa-miR-4306, hsa-miR-5092, hsa-miR-6873-3p, hsa-miR-124-3p, hsa-miR-129-5p, hsa-miR-628-3p, hsa-miR-26a-5p, hsa-miR-335-5p, hsa-miR-8485, hsa-miR-6883-5p, hsa-miR-3689a-3p, hsa-miR-4639-3p, hsa-miR-519e-5p, hsa-miR-665, hsa-miR-4722-5p,
hsa-miR-4672, hsa-miR-1277-5p, hsa-miR-580-5p, hsa-miR-450a-1-3p, hsa-miR-185-5p, hsa-miR-4330, hsa-miR-3122, hsa-miR-128-3p, hsa-miR-92a-3p, hsa-miR-7106-5p, hsa-miR-410-3p, hsa-miR-6808-5p, hsa-miR-30c-2-3p, hsa-miR-147a, hsa-miR-6788-5p, hsa-miR-514a-3p, hsa-miR-3689b-3p, hsa-miR-4768-3p, hsa-miR-4507, hsa-miR-9-5p, hsa-miR-4728-5p, hsa-miR-4494, hsa-miR-6779-5p, hsa-miR-466, hsa-miR-4428,
hsa-miR-221-3p, hsa-miR-1272, hsa-miR-4445-3p, hsa-miR-95-5p, hsa-miR-190a-3p, hsa-miR-5695, hsa-miR-3124-3p, hsa-miR-183-5p, hsa-miR-4753-3p, hsa-miR-6768-5p, hsa-miR-548al, hsa-miR-6844, hsa-miR-202-3p, hsa-miR-3929, hsa-miR-1321, hsa-miR-7158-5p, hsa-miR-126-3p, hsa-miR-1827, hsa-miR-6513-5p, hsa-miR-1273h-5p, hsa-miR-30c-1-3p, hsa-miR-887-5p, hsa-miR-4768-5p, hsa-miR-6799-5p, hsa-miR-7160-5p,
hsa-miR-3940-5p, hsa-miR-383-3p, hsa-miR-6785-5p, hsa-miR-545-3p, hsa-miR-6780a-5p, hsa-miR-452-3p, hsa-miR-375-3p, hsa-miR-6833-3p, hsa-miR-5571-5p, hsa-miR-3941, hsa-miR-8064, hsa-miR-130b-5p, hsa-miR-3689c, hsa-miR-495-3p, hsa-miR-1322, hsa-miR-940, hsa-miR-23b-5p, hsa-miR-4649-3p, hsa-miR-4644, hsa-miR-23a-5p, hsa-miR-515-5p, hsa-miR-4291, hsa-miR-4756-5p, hsa-miR-23a-3p, hsa-miR-29b-3p,
hsa-miR-4739, hsa-miR-24-3p, hsa-miR-519d-5p, hsa-miR-149-3p, hsa-miR-514b-3p, hsa-miR-29c-3p, hsa-miR-4478, hsa-miR-4687-5p, hsa-miR-6839-3p, hsa-miR-6893-5p, hsa-miR-499b-5p, hsa-miR-7-5p

microRNA set: toxin transmembrane transporter activity (GO:0019534)
